Gene list: PMC5097440-12864 2016 3198 MOESM4 ESM.xlsx-Liver ind-INDEPENDENT KD AR
Species: Homo sapiens
Database: Enrichr library Rummagene transcription factors
Study: PMC5097440
Set type: gene sets mined from supplementary tables of open-access papers
Resource: https://rummagene.com/

Genes (94):
CD93, S100A6, GCK, CYB5R3, AQP8, EAF2, TMSB10, S100A10, PGD, CRAT, PGRMC2, DUSP9, CCDC3, IL6, ACOT2, USP2, CIRBP, AACS, SLC44A1, TTR, CHRNA4, RBP4, THRSP, SDS, TFPI2,
DHCR24, TM7SF2, NFE2, CACYBP, COL1A1, KYAT1, INSIG1, RGN, FBLN2, SQLE, COL3A1, ELOVL5, ELOVL6, TMEM119, MID1IP1, SGSM1, CENPM, CPS1, TBC1D31, SLC2A4, PKLR, TNS2, CYP51A1, MGLL, HSD17B7,
ECHDC1, ACSS2, GNGT1, COL4A2, GOT1, STARD4, PNPLA5, ALDH3A2, DHCR7, COL6A3, TKFC, ACACA, CHKA, ACKR3, CHRNA2, FADS2, GC, SREBF2, GNMT, HSPB1, AASS, VIM, PAOX, FASN, TNIP1,
CD63, TJP3, ASL, LRFN3, LOXL2, ACOT1, GAS6, PCOLCE, ROPN1L, MGST3, PLTP, MPZL1, FRMD4B, SPRY4, PRSS23, CTH, VNN1, DNTT, ABCD3
